Relations of Homo sapiens TRAK2 in curated interaction databases, through Pathway Commons

TRAK2 interacts with ACAD11 (IntAct/BioGRID) [PMID 26186194, 28514442, 33961781]; AKAP1 (BioGRID) [PMID 34079125]; ANAPC5 (BioGRID) [PMID 33961781]; CARD19 (IntAct/BioGRID) [PMID 26186194, 28514442, 33961781]; CCP110 (BioGRID) [PMID 33961781]; CDK7 (BioGRID) [PMID 36042349]; CHCHD3 (BioGRID) [PMID 33961781]; CHCHD6 (BioGRID) [PMID 33961781]; CKAP2 (IntAct/BioGRID) [PMID 26186194, 28514442, 33961781]; DTNBP1 (IntAct/BioGRID) [PMID 28514442]; EIF4ENIF1 (BioGRID) [PMID 34133714]; ELAVL1 (BioGRID) [PMID 19322201]; ETV3 (BioGRID) [PMID 33961781]; FAM83D (IntAct/BioGRID) [PMID 26186194, 28514442, 33961781]; FOXK1 (IntAct/BioGRID) [PMID 26186194, 28514442, 33961781]; GABRB2 (BioGRID/HPRD) [PMID 12034717, 12435728]; GPAT2 (BioGRID) [PMID 33961781]; GSK3A (IntAct/BioGRID) [PMID 26186194, 28514442, 33961781, 36779422]; GSK3B (IntAct/BioGRID) [PMID 26186194, 28514442, 29568061, 33961781, 36779422]; HOOK1 (BioGRID) [PMID 26186194, 33961781]; IMMT (BioGRID) [PMID 33961781]; IQCB1 (BioGRID) [PMID 26186194]; KCNJ2 (BioGRID/HPRD) [PMID 16895905]; KIF1B (IntAct/BioGRID) [PMID 26186194, 28514442, 33961781]; KIF5A (IntAct/BioGRID) [PMID 26186194, 28514442, 33961781].
TRAK2 interacts with KIF5B (IntAct/BioGRID) [PMID 26186194, 28514442, 33961781]; KIF5C (IntAct/BioGRID) [PMID 15644324, 26186194, 28514442, 33961781]; KLC1 (IntAct/BioGRID) [PMID 26186194, 28514442, 33961781]; KLC2 (IntAct/BioGRID) [PMID 26186194, 28514442, 33961781]; KLC3 (BioGRID) [PMID 33961781]; KLC4 (IntAct/BioGRID) [PMID 26186194, 28514442, 33961781]; KXD1 (BioGRID) [PMID 33961781]; MAP7D3 (IntAct/BioGRID) [PMID 26186194, 28514442]; MFN2 (BioGRID) [PMID 33961781]; MGARP (BioGRID) [PMID 19528298]; MTX2 (BioGRID) [PMID 26186194, 33961781]; MYO19 (BioGRID) [PMID 33961781]; NEDD1 (IntAct/BioGRID) [PMID 26186194, 28514442, 33961781]; NEK4 (IntAct/BioGRID) [PMID 25798074]; NES (BioGRID) [PMID 33961781]; OCIAD1 (BioGRID) [PMID 32877691]; OFD1 (BioGRID) [PMID 26186194]; OGT (IntAct/BioGRID/HPRD) [PMID 12435728, 26186194, 28514442, 33961781]; PLK1 (IntAct/BioGRID) [PMID 26186194, 28514442, 33961781]; PRKAA1 (IntAct/BioGRID) [PMID 26186194, 28514442, 33961781]; PRKAB2 (IntAct/BioGRID) [PMID 26186194, 28514442]; PRKAG1 (BioGRID) [PMID 26186194]; RHOT1 (IntAct/BioGRID) [PMID 26186194, 28514442, 33961781]; RHOT2 (BioGRID) [PMID 33961781]; RIN1 (BioGRID) [PMID 33961781].
TRAK2 interacts with SAMM50 (BioGRID) [PMID 33961781]; SLC25A46 (BioGRID) [PMID 32877691]; SNAPIN (IntAct/BioGRID) [PMID 28514442]; TEDC1 (IntAct/BioGRID) [PMID 26186194, 28514442, 33961781]; TOMM22 (IntAct/BioGRID) [PMID 29568061]; TOMM40 (BioGRID) [PMID 33961781]; TRAK1 (IntAct/BioGRID) [PMID 12435728, 26186194, 28514442, 33961781]; TRIM71 (IntAct/BioGRID) [PMID 26186194, 28514442, 33961781]; VIRMA (BioGRID) [PMID 29507755]; WDCP (BioGRID) [PMID 33961781]; XPO1 (BioGRID) [PMID 26673895].
TRAK2 is in a complex with OGT (CORUM) [PMID 12435728]; TRAK1 (CORUM) [PMID 12435728].